Organism: Homo sapiens
Source: Harmonizome dataset GO Biological Process Annotations 2015
Set type: biological process

Genes (33):
ADCYAP1, ASCL2, ATF5, BMERB1, CTNNB1, DAB1, DICER1, DLX1, DLX2, DRD3, DUSP10, F2, FGFR3, GPR37L1, HES1, HES5, ID2, ID4, LIN28A, LINGO1, MYCN, NF1, NKX6-1, NKX6-2, NOG,
NOTCH1, NR2E1, NTRK3, RNF10, SIRT2, SKI, SOX11, TSPO

Gene set: negative regulation of gliogenesis
Any process that stops, prevents, or reduces the frequency, rate or extent of gliogenesis, the formation of mature glia. (Gene Ontology, GO_0014014)
Link: http://amigo.geneontology.org/amigo/term/GO:0014014
